mating behavior
Macaca mulatta, Gene Ontology annotations

The behavioral interactions between organisms for the purpose of mating, or sexual reproduction resulting in the formation of zygotes.

Identifier: GO:0007617
Synonyms: mating behaviour
Parent terms: is a reproductive behavior
Child terms with annotated genes: copulation (1); female mating behavior (1)
Aspect: biological process
Evidence codes: IBA biological aspect of ancestor; IEA electronic annotation

Genes annotated directly (2):
- MAPK8IP2 (mitogen-activated protein kinase 8 interacting protein 2): involved in, IEA
- TH (tyrosine hydroxylase): involved in, IBA

Further genes annotated to more specific terms (2):
- OXTR (oxytocin receptor)
- PI3 (peptidase inhibitor 3)
